# kpna1

Organism: Homo sapiens
Source: Harmonizome dataset GeneRIF Biological Term Annotations
Set type: biological term
Association: gene-biological term associations from literature-supported statements describing functions of genes
Measurement: association by literature curation

karyopherin alpha 1 (importin alpha 5). The transport of molecules between the nucleus and the cytoplasm in eukaryotic cells is mediated by the nuclear pore complex (NPC), which consists of 60-100 proteins. Small molecules (up to 70 kD) can pass through the nuclear pore by nonselective diffusion while larger molecules are transported by an active process. The protein encoded by this gene belongs to the importin alpha family, and is involved in nuclear protein import. This protein interacts with the recombination activating gene 1 (RAG1) protein and is a putative substrate of the RAG1 ubiquitin ligase. Alternative splicing results in multiple transcript variants. [provided by RefSeq, Nov 2012] (NCBI Entrez Gene Database, 3836)

Genes (6):
KPNA1 KPNA6 KPNA7 MTOR NLRP1 NLRP3
